HMX2 (H6 family homeobox 2)
Homo sapiens, ChEA3 tissue library, heart

Content: genes co-expressed with the factor in samples of this tissue

Co-expressed genes (300):
VN1R53P, RP11-344N17.3, RP13-650G11.1, RP11-224P11.1, OR5AP1P, RP11-642D6.1, AC019178.3, XAGE3, RP11-618M23.1, RNASE11, IGFL1, RP11-98E6.1, RP6-99M1.1, RP11-520P18.1, OR7E41P, SNRPEP5, OR7E16P, GS1-388B5.3, OR4K8P, PSMA6P2, IQCF4P, RP11-427E4.1, MTND1P28, RPSAP42, MTND4LP31,
OR51A1P, TMF1P1, RPL21P104, ST6GALNAC2P1, SNRPCP6, KRTAP17-1, RP11-629O19.1, RP11-335E8.1, RP1-203C2.2, RPL15P4, DASS-312M4.10, SPATA31A5, RP5-1106H14.1, LIN28AP2, DAMA-236L13.19, AC007204.3, RP11-274E7.1, OR7E91P, RAC1P7, OR52E7P, RP11-811I15.1, RP1-138A5.2, AC013410.2, SUB1P2, CSTP2,
MAGEB5, OR4D10, OR4K15, POTEB2, PRELID3BP2, RP11-14J7.1, RP3-406C18.1, SERPINE4P, SS18L2P2, SSX8P, TAAR2, VN1R74P, GXYLT1P2, RP11-408E5.4, RP11-90P16.1, MAPKAPK5P1, RP11-737G21.1, RP11-642E20.2, RP11-42L13.3, RP11-286B5.1, GTF2IP2, RP11-77P16.3, COX6CP7, RP11-831F12.4, RPL32P14,
RP11-753B7.2, MAGEB4, TIMM8BP1, SSU72P1, MROH4P, RP11-313I2.5, RPL31P54, DUXAP6, ZNF736P8Y, GJA10, GRPEL2P2, RP4-724P12.2, RP11-191H23.1, RP11-573M3.4, RP5-1128N12.2, RP11-958J22.2, FAM47C, AC007326.9, RP11-134G8.2, IZUMO3, MRPL50P1, RP11-688D15.2, OR4K7P, GOLGA6L16P, RP11-111A24.2,
MIPEPP2, RP11-1003J3.1, AC062016.2, PIGFP3, RP11-810K23.7, RP11-710N8.3, RP11-22C8.1, IGHVII-31-1, RP11-2G1.3, TUBB8P10, RP11-467P22.5, PPY2P, RP1-215K18.4, OR52X1P, SPATA31A1, RP11-417D4.1, RPL12P34, RP11-8J9.5, GHC-1077H7.2, RP11-338I24.1, FRG2FP, RP11-108F14.1, RP11-388E23.4, RP11-617O8.1, RP5-1014O16.1,
RP5-937E21.1, RP4-753D5.3, MRGPRX1, OR52E5, PFN3, CYCSP17, RP11-74K11.1, UBE2Q2P4Y, UBE2Q2P5Y, XXBAC-BPG16N22.5, RP11-382N13.4, BPY2DP, OR2V2, RP11-303G3.10, RP3-468B3.4, RP11-109F19.1, RP11-639F1.2, RP3-435K13.1, AP000648.6, OR7E8P, FGFR3P6, RP11-390F10.3, RP11-75A5.1, AC005178.1, RP1-253B10.2,
OR2H4P, AC137527.2, DUTP4, RPL31P53, OR10D3, RP5-1100H13.3, MT4, OR7E97P, RP11-497J7.2, OR2J3, GS1-594A7.5, OR8F1P, RP11-419M24.2, RP11-530I17.2, RP4-813F11.3, SNRPGP16, TAAR4P, MTND1P30, RPL12P3, AC012075.1, BNIP3P2, CH17-223I5.1, GS1-388B5.5, LL22NC03-22A12.12, OR4D7P,
RP11-101K23.1, RP11-175M2.1, RP11-186O14.7, RP11-485B17.5, SMR3A, CYP3A137P, RP11-306K13.1, RP11-552J9.11, TRBV7-5, OR2M1P, AC002314.4, RP11-665C14.1, HSPD1P21, OR8B2, UBE2V1P8, STMN1P2, RP11-66C24.1, MAGEB18, AC010731.6, OR10D5P, OR2AJ1, RP11-776A13.2, RPL19P18, GRPEL2P3, RP11-428G5.1,
RP11-134L4.2, CTD-2160D9.1, LYPLA2P3, AC073143.1, AC009784.4, MRPS16P1, OR6C3, RP4-663N10.3, GTF2IP6, NUTF2P8, PGAM4P2, DEFB112, OR5M4P, RP11-737F10.1, SSX9P, TXNP3, RP11-513D4.3, RP11-46D6.4, MCRIP2P2, OR10AG1, RP11-508N22.11, RP11-747H12.1, APOOP2, KLF3P2, CCDC34P1,
RP11-560L11.1, MYCLP1, RPL12P5, RP11-158I3.1, H4C7, TCHHL1, IGLCOR22-1, RPL5P2, KRTAP9-2, RP11-457D20.1, AC062016.3, RP11-344N17.9, RP11-335M9.1, GS1-115M3.4, RP11-137D19.1, RPL30P16, RP11-846F4.11, RP11-332E19.1, CYCSP12, OR10AH1P, AC096553.5, RP11-529O20.2, AC010153.3, CTC-457E21.4, DPPA5P2,
IGLV3-7, LARP1BP2, LCE4A, OR4A16, PRYP4, RP11-401E14.3, RP11-669M2.2, RP11-707M1.9, RP11-93K22.7, RBMY1B, RP4-551E13.2, SCGB2A1, RP11-266I3.8, BUD31P1, KRTAP23-1, AC109638.1, RP11-345P4.11, AC018717.2, RP1-81D8.4, AC002069.6, COX6CP4, RP1-20I3.3, RP5-1033K19.2, FTLP4, RP11-455J15.1,
TRAV8-7, RBPJP7, POU5F1P2, CTD-2057J6.2, ZNF736P7Y, ARAFP1, IGLV3-15, RP11-432M8.14, CTD-2576D5.2, RP11-45D17.1, CXorf66, DUX4L10, DUX4L11, DUX4L14, DUX4L15, MTND4P18, AC006133.7, OR8U8, RP11-336A10.7, RP11-359P14.3, RP11-395A23.1, RP11-453D21.1, RP11-583F24.4, RP11-593F5.1, RP11-776A13.4
